# PD232238

Organism: Homo sapiens
Source: Probes & Drugs

Targets (7):
- RUNX1 (RUNX family transcription factor 1): biochemical pActivity 5.22
- ALDH1A1 (aldehyde dehydrogenase 1 family member A1): biochemical pActivity 4.6
- BLM (BLM RecQ like helicase): biochemical pActivity 4.65
- PTPN11 (protein tyrosine phosphatase non-receptor type 11): biochemical pActivity 5.05
- CBFB (core-binding factor subunit beta): biochemical pActivity 5.22
- FBXO3 (F-box protein 3): biochemical pActivity 4.45
- HPGD (15-hydroxyprostaglandin dehydrogenase): biochemical pActivity 4.55
